# ZNF556 (zinc finger protein 556)

Organism: Homo sapiens
Source: TransmiR v3, ChIP-seq

Level 1: binding at a predicted promoter (19):
- hsa-mir-10397
- hsa-mir-12136
- hsa-mir-1234
- hsa-mir-1302-10
- hsa-mir-1302-3
- hsa-mir-1538
- hsa-mir-21
- hsa-mir-4485
- hsa-mir-4503
- hsa-mir-4633
- hsa-mir-4728
- hsa-mir-4793
- hsa-mir-5093
- hsa-mir-6753
- hsa-mir-6859-2
- hsa-mir-7-3
- hsa-mir-8075
- hsa-mir-885
- hsa-mir-9986

Level 2: binding at a promoter supported by high-throughput data (36):
- hsa-mir-1236
- hsa-mir-6866
- hsa-mir-3115
- hsa-mir-6859-3
- hsa-mir-6849
- hsa-mir-4721
- hsa-mir-558
- hsa-mir-4727
- hsa-mir-5091
- hsa-mir-4771-2
- hsa-mir-1914
- hsa-mir-647
- hsa-mir-3146
- hsa-mir-3680-1
- hsa-mir-1302-4
- hsa-mir-6843
- hsa-mir-5094
- hsa-mir-6516
- hsa-mir-762
- hsa-mir-4786
- hsa-mir-1278
- hsa-mir-3150a
- hsa-mir-6125
- hsa-mir-5000
- hsa-mir-628
- hsa-mir-2277
- hsa-mir-3662
- hsa-mir-591
- hsa-mir-5009
- hsa-mir-939
- hsa-mir-1226
- hsa-mir-375
- hsa-mir-7111
- hsa-mir-499a
- hsa-mir-4506
- hsa-mir-5001
